Organism: Homo sapiens
Source: miEAA, NPInter mature

microRNAs (23):
- hsa-miR-615-3p
- hsa-miR-193b-3p
- hsa-miR-520c-3p
- hsa-miR-519b-3p
- hsa-miR-339-3p
- hsa-miR-149-3p
- hsa-miR-23b-3p
- hsa-miR-518d-3p
- hsa-miR-605-5p
- hsa-miR-18a-3p
- hsa-miR-25-3p
- hsa-miR-519a-3p
- hsa-miR-526a-5p
- hsa-miR-760
- hsa-miR-523-3p
- hsa-miR-518e-3p
- hsa-miR-519c-3p
- hsa-miR-522-3p
- hsa-miR-16-1-3p
- hsa-miR-4263
- hsa-miR-518f-3p
- hsa-miR-15b-3p
- hsa-miR-150-3p

microRNA set: EIF4B
